# Alternative NF-kappaB pathway

Organism: Rattus norvegicus
Source: NCI-Nature Pathway Interaction Database, Enrichment Map gene sets
Note: members projected from human orthologs

Genes (5):
Btrc Chuk Map3k14 Nfkb1 Nfkb2
